tail bud
Danio rerio, FishEnrichr library Phenotype GeneRIF

Set type: genes linked to the term through PubMed papers that mention both

Genes (11):
runx1, cdx4, ttpa, ifitm1, ctcf, pax1b, vox, pax9, ifitm5, 192346, parp3
